Transcription factor: CASZ1 (castor zinc finger 1)
Species: Homo sapiens
Database: ChEA3, GTEx co-expression library
Content: the 300 genes whose expression follows the factor's most closely across GTEx samples

Co-expressed genes (300):
PLA2G4F, IDE, KRT80, TUFT1, ADGRF2P, POF1B, ABCA12, DMKN, CTNNBIP1, TINCR, TFAP2A, LIPM, PKP1, BPIFC, RORA, IFFO2, ADGRF4, RDH13, POU2F3, ACER1, LY6G6C, ALOXE3, GJB3, KLC3, AHNAK2,
WFDC5, NKPD1, LGALSL, TGM5, NIPAL4, ZNF750, PPP1R13L, SERPINA12, COL17A1, KRTDAP, SDR9C7, DSG1, GATA3, TP63, GAN, PERP, TMPRSS13, DSC1, SBSN, IL20RA, PSAPL1, FOXN1, SDR42E1, AADACL2, SACK1G,
RNF227, HS3ST6, ALOX12B, THEM5, DEGS1, TMEM45A, JUP, RDH12, DSP, ANKRD35, DSC3, GJB4, NECTIN4, ETV3, KRT10, BNIPL, SERPINB5, CASP14, IRF6, ACVR2A, EPHB3, KCNK7, CYP4F22, BICD2, SERPINB7,
DLX3, ATP6V1C2, KLK5, XKRX, KRT1, PARD6G, ACAD9, CLEC2A, LGALS7, TRIM29, PLA2G4E, LIPK, CENPP, KLF4, BLMH, SACK1B, GSDMA, LYPD6B, LINC02247, EDDM13, TNS4, CAMSAP3, HOXC13-AS, SLC39A2, SACK1C,
RNF39, EEF2K, IL17RE, KPLCE, KLK7, C3orf52, KPRP, CDSN, FLG2, CDHR1, LORICRIN, CLDN1, HOPX, IL20RB, GRHL2, UNC93A, EXPH5, EFNA3, TFAP2C, TLCD3A, CERS3, LAMB4, ASPRV1, CWH43, PARD3,
RPS6KB2, LYPD5, SP6, PPP1R14C, IRX3, CALML5, LINC00640, DLX5, HR, FLG, CARD14, RAPGEFL1, SPTSSB, IGFL3, KRT23, ARHGEF5, KRT77, TET3, PLA2G2F, COL7A1, DEGS2, SPTLC3, IL37, TNFRSF19, KLRF2,
EPHX3, IL36RN, OVCH2, ZBTB7B, PKP3, CAPNS2, CLTB, SDC1, LCE2B, VANGL2, IGFL2, TMEM86A, EFNA4, PGLYRP3, IRX4, GJB5, LINC01805, SLC46A2, DNMBP, MYCL, ALDH3B2, STK24, IL36B, MLIP-IT1, FAM110A,
NIPAL1, FHIP1A, KLF5, NTF4, LCE1C, KLK11, PNPLA1, PLA2G4E-AS1, SPPL3, PGLYRP4, IL36R, LCE1B, LCE1A, LRP4-AS1, TRIM35, GPR157, SYT8, MLANA, RPLP1, INAVA, SERPINB12, ATP7A, CDC42BPG, KRT14, CD207,
TMEM134, VAV3, DAPL1, ESRP1, CBLC, GGT6, HELT, BARD1, GPRIN2, IL38, GPR87, RARG, IPPK, LDAF1, CARD18, SLC10A6, RAB40C, LYSMD4, ARHGEF19, LRIT2, KLF3, PLEKHN1, VPS36, CD1A, OR5P2,
LCE5A, EGFR, ABHD12B, ZNF57, ELOVL4, EVPL, RALBP1, FBXO28, ZNF440, NLRP10, LCE2C, ACVR1B, UGT3A2, LCE6A, ELL3, PNLIPRP3, TYR, HNRNPA1P33, GLTP, SDR16C5, GAL3ST4, C6orf15, IGSF3, CPA4, LAD1,
CHMP4C, LONRF1, HOXA9, PHLDB3, TENT5B, CCDC120, VPS13D, LYPD3, IRX5, RASSF10, SIK1, TRPM1, LINC02560, REEP4, LINC01254, OR5P3, LINC02067, WNT16, FGF22, CGB7, MGME1, C2CD4D, DENND2C, OVOL1-AS1, RTCB,
MIPEP, LINC00681, TREX2, SACK1F, ZNF273, GRHL1, INKA1, CYP27C1, TMEM254, WNT3, DCT, TMEM79, STARD5, KRT2, DNASE1L2, IRX2, ANO9, LCE1F, MST1R, IL18, TANC1, SMAD5-AS1, MICALL1, OVOL2, C5orf46
